Nodular Melanoma
Homo sapiens, Harmonizome dataset DisGeNET Gene-Disease Associations

Link: https://www.disgenet.org/browser/0/1/0/C0334424
Set type: disease
Association: gene-disease associations curated from genetic association studies
Measurement: genetic association by data aggregation from genome-wide association and other genetic association studies

Genes (14):
- BRAF (B-Raf proto-oncogene, serine/threonine kinase)
- CDKN2A (cyclin dependent kinase inhibitor 2A)
- CXCL8 (C-X-C motif chemokine ligand 8)
- KIR2DL3 (killer cell immunoglobulin like receptor, two Ig domains and long cytoplasmic tail 3)
- MC1R (melanocortin 1 receptor)
- MDM2 (MDM2 proto-oncogene)
- MMP13 (matrix metallopeptidase 13)
- MMP2 (matrix metallopeptidase 2)
- MTAP (methylthioadenosine phosphorylase)
- MYC (MYC proto-oncogene, bHLH transcription factor)
- NOTCH4 (notch receptor 4)
- NRAS (NRAS proto-oncogene, GTPase)
- TYR (tyrosinase)
- ZNF668 (zinc finger protein 668)
